Organism: Homo sapiens
Source: ChEA3 tissue library, cervix
Content: genes co-expressed with the factor in samples of this tissue

Co-expressed genes (300):
ZNF718, HYDIN, PRSS3, ZFP92, TUBBP5, PCDHA12, COCH, ZNF137P, MICE, MALL, SCEL, RP11-643G16.4, FOXA2, FABP5P7, IVL, ANKRD6, AP003419.11, RP11-453E17.3, AC027612.6, GJB4, ZNF702P, RP11-204M4.2, SYNJ2BP-COX16, SPTLC1P1, CSNK2A3,
SAA1, AMY1B, TMEM265, SLC16A12, SAA2, FGF11, ZNF625, ZFP90, TMEM191A, NT5C1B, IFNWP19, SPAAR, AC098826.5, CTNNBIP1, RP11-1223D19.2, TBC1D14, NLRP3P1, ANO1, KIAA0040, YTHDF3, RP11-402P6.9, MRPS31P4, HNRNPA1P62, ADIRF, AMY1A,
THBS4, UGT2B7, LCE3D, BMS1P7, RASA4DP, TPTE2P1, UGT2B17, CTD-2666L21.1, ERLEC1P1, FAM90A1, ULK4P3, RP11-505K9.4, RP11-262H14.11, AC244489.1, P2RY1, TP53TG3D, C1QTNF9B, CA3, HSD3BP5, TEX21P, TSTD3P, RPSAP41, ST3GAL1P1, FLG, SRD5A2,
ETNK2, CYP4F25P, KRT2, MOCS1, GPN1, NCOR1P1, RP11-17M15.2, AC093724.2, PTCHD3P1, C11orf97, RP11-475I24.9, RAET1L, FAM91A3P, IQUB, CKS1BP7, ZNF256, RP13-33H18.1, MTTP, RP1-37E16.12, RP11-108M9.5, FXYD6, UBE2Q2P16, ADH1A, TMEM61, AC092835.2,
MAL2, RP11-618P13.1, TTC6, RP11-211N8.3, HSD3BP4, OVOL1, MUCL3, CHST4, NKX6-2, PTENP1, GLUD2, REP15, TMEM128, SYT14P1, ADAD2, TSSK1B, RFLNA, OR5BA1P, ADH1C, RP11-15B24.5, UBE2L4, AP002884.2, SAA2-SAA4, AC096579.13, PRSS44P,
RP11-844P9.2, ZNF729, SFTA2, BMS1P21, RP11-266K4.1, FMO2, RP11-15B24.3, MGAT2, TSGA13, ACSM1, TMEM191B, CLCA4, CSPG4P5, SMIM10L2A, RP11-848P1.9, ACOT6, GS1-259H13.13, HMGN2P15, RP11-106M3.2, CD27, RP11-340E6.1, MRPL35P3, FAM90A26, RP11-478C6.2, CCDC179,
RP11-522B15.6, MGAM2, RPL23AP49, RP11-404P21.9, MYADM, GOLGA8M, BMS1P12, IDSP1, MYCN, FAM86FP, SUGT1P1, MUC22, PGBD4P3, ACR, RP11-467J12.4, RP11-382B18.5, RP11-182J1.14, PGAM2, AC023908.1, RP11-303G3.6, CEACAM20, DEFB109A, CLDN34, FAM90A12, CFAP47,
PRSS2, RP11-885B4.2, FBXL13, RP11-369J21.13, REG3A, DEFB109D, ZNF705A, CTD-2285G11.1, AC055876.1, PPP1R2P2, ACSM5P1, TRBV27, GPAA1P1, DEFB109B, FXYD6-FXYD2, LDC1P, UGT2A3, CADM3, MRPL42P4, CDX1, RSU1P3, PTP4A1P6, CD177, H3-7, RP11-433C9.3,
OR7E101P, LINC03124, H3P4, UBE2Q2P11, NTF3, RNF186, ADAMTS19, LINC02572, RP11-206L10.8, OR52V1P, IGKJ2, FAM187B2P, XKR7, NUS1P2, RP11-113C12.4, AC144568.4, IFITM4P, PARP4P3, INHCAP, ANTXRLP1, RP11-574E24.3, HCG22, RP11-65B7.2, TRGV1, UBE2Q2P6,
PRAC2, SPDYE15, IGKJ1, RP11-611O2.3, ZNF727, AC004381.8, RP11-119J18.1, RP11-481L19.3, RP11-613H2.1, DLGAP2, OR5BT1P, RP11-236F9.2, SCAMP1, SIGLEC6, PFN1P6, PPP1R2P1, DPYS, ANKRD62P1, RP11-166N6.3, HSFY2, PDE4DIPP4, RP11-301M17.1, FAM3D, RP11-1036E20.7, CRNN,
SMURF2P1, TRIM26BP, TMEM238L, GLUD1P6, AC016582.2, RAB44, KRTDAP, PRSS51, SBSN, FAM238A, IGKJ4, GUCY2C, RP11-248C1.3, LINC02881, CYP4F24P, RP11-100G15.10, OR2A1, AC007875.2, PNOC, RP11-81A22.5, RP11-343C2.9, SHISA6, ACSM5, CH17-13I23.3, RP4-809F18.1,
MIPEPP3, GXYLT1P4, TEX26, GPR79P, RNASE4, GLYATL1P1, AL365273.1, PFN1P10, RP11-481L19.2, FIGNL2, ITLN2, SIGLEC17P, CDR1, RP11-74M13.5, PKHD1L1, HMGN2P27, MYBPC1, FAM90A2P, OR4N3P, FKBP4P1, OR5AH1P, SPINK7, AC018735.1, TDH, PPP1R2B

Transcription factor: ZNF883 (zinc finger protein 883)
